# BSX (brain specific homeobox)

Organism: Homo sapiens
Source: ChEA3 tissue library, innate immunity
Content: genes co-expressed with the factor in samples of this tissue

Co-expressed genes (300):
TSBP1 CCNA1 KRT8P45 STIMATE LYPLA2P3 RGS20 SHANK3 BCAR1 WWOX SPSB1 DIRC3 KRT27 GAL OSR2 PDCD1 SSTR2 THRB PTCHD3P3 CDK18 RP5-966M1.6 RNF122 KEL RPLP0P2 ABCD1 ACSM5
ITIH4 STIMATE-MUSTN1 CSAG1 C11orf96 PML ENTREP3 IL27 PGM5 HELZ2 KCP ITPKC RP11-216M21.9 CLCF1 CR1L TGM7 KRTAP21-1 TMEM140 ZAN LIMS2 POMGNT2 OR6S1 PLEKHA4 BLACE AC090498.1 APOL2
TBATA APOL1 TMEM62 TRIM56 FOXF1 TMEM114 RHCG XXBAC-BPG111L9.8 TNFSF9 ETV7 RP11-309L24.4 ZBTB42 SSUH2 SPOCD1 PSG2 BATF2 BAMBI SLC15A3 MFSD12 OVOL1 TRIM31 REREP1Y RP11-6K23.1 TM4SF4 AC073055.2
NIPAL4 RPL36P2 RTP4 GM2A ITGA3 SHFL CASP10 RP11-726G1.1 RRBP1 FTMT ISG20 CHIT1 AC007064.25 OR7E155P CT45A7 RP11-524L6.3 DNAAF1 STAC3 COL5A3 GCNT4 RAPGEF3 GALNS ZC3HAV1 BAK1 OXTR
CYREN KISS1R HIGD2B MOV10 SALL4 AP5B1 SPATS1 CYSTM1 ZDHHC9 CSAG4 HES4 GNRH2 MUC20P1 DHX58 SOCS2 SMPD1 IL15RA RP11-762B21.5 COL8A2 RAB43 GMPR CT45A1 ATF3 RIGI RP11-846F4.11
ACOX3 TMEM106A AC092578.1 RSAD2 LRRC32 OR2M3 RBCK1 EEF1AKMT3 CFAP251 PPDPF G6PD MED25 OGFR CGAS CCL5 NRBF2P1 STX5 DUSP13B ART5 MRPS24 OR7E101P MEP1A SDS SCIN MYL9
CD40 RAMP3 ATP10A PHACTR4 ARID5A CCRL2 OTOF TMEM217 ANO7L1 ADCY3 MGAM SAXO1 MTCO1P4 NOD1 CTNNBL1 SOCS1 SP140L ERFE KLK10 CTD-2521M24.13 SELENOO NECTIN2 TMPRSS13 HLA-F WNT1
GPAT2 IFI35 KLF15 OASL RELA SLC48A1 RP5-892F13.2 IL15 NHSL3 WFIKKN2 CNP FAM187B C2orf92 KCNA10 GUSB FRG1CP RAD9A CYP27B1 CMPK2 ZNF702P CDH23 NRBP1 RP11-119J18.1 MICALL1 RIPK1
TRIM26 GPR132 SULT1C2 TMEM183AP1 RAB38 NKX3-1 ISG15 EPB41L1 GDF7 RP11-15E1.4 KLK13 ACTN2 C19orf38 STARD5 ADIRF AIFM2 PXT1 BLOC1S3 PLA2G4C RSPH3 APOL6 RP11-96C23.11 FAM186B ZNF496 SLC25A28
IBA57 SYTL3 ANKRD53 TICAM1 BAG1 SMPD2 BLZF1 GJA9 MAX OR5H7P RP11-18O11.2 MFHAS1 HESX1 UBE2S MX2 SLAMF9 ZNFX1 CYP7B1 CT45A6 DDO C5 ACTN1 FCMR DCP1A SLC49A3
STAT5A TNFRSF10A CDC42EP2 GTF2B ADGRF5P1 ASPHD1 FER1L6 SPATA2 TRADD CHCHD10 TRAF1 TMEM91 RND1 KLK4 CIRSR CSAG3 ETV3L ARTN FAM177A1 SLAMF7 DUSP2 LY6K GREM1 NDUFB4P4 AQP8
DENND2D ELF4 TMEM63B PANX1 MASTL ATF7IP2 MFN1 LILRB4 MTCO2P4 RP3-407E4.2 STRIP2 CKB PARP12 FSTL3 NMRK2 IL10 OXT THAP3 ZC3H3 GBP1P1 PDGFRL RP11-274B21.3 APOBEC3F CA13 CINP
